Organism: Drosophila melanogaster
Source: Alliance of Genome Resources disease annotations
Evidence codes: IEA electronic annotation

Associated genes (1):
- Dys (Dystrophin): implicated via orthology, IEA based on DMD (Hsa)

Disease: dilated cardiomyopathy 3B
A dilated cardiomyopathy that has material basis in mutation in the dystrophin (DMD) gene encoding dystrophin on chromosome Xp21.
Identifier: DOID:0110461
Synonyms: CARDIOMYOPATHY, DILATED, X-LINKED; CMD3B; DMD-associated dilated cardiomyopathy; DMD-related dilated cardiomyopathy; XLCM; X-LINKED CARDIOMYOPATHIES
Parent terms: is a X-linked monogenic disease; is a dilated cardiomyopathy
